GO term: regulation of protein localization to chromatin
Species: Xenopus tropicalis
Database: Gene Ontology annotations
Description: Any process that modulates the frequency, rate or extent of protein localization to chromatin.
Identifier: GO:1905634
Synonyms: regulation of protein localisation to chromatin
Parent terms: is a regulation of protein localization
Regulates: regulates protein localization to chromatin
Child terms with annotated genes: positive regulation of protein localization to chromatin (1)
Aspect: biological process
Evidence codes: ISS sequence or structural similarity

Genes annotated directly (1):
- vcp (valosin containing protein): acts upstream of or within, ISS

Further genes annotated to more specific terms (1):
cdk9
